Organism: Mus musculus
Source: miEAA, miRTarBase mature

microRNAs (5):
- mmu-miR-466d-5p
- mmu-miR-466f
- mmu-miR-466i-5p
- mmu-miR-466k
- mmu-miR-466l-5p

microRNA set: Bend3
